Organism: Homo sapiens
Source: Enrichr library Rummagene kinases
Set type: gene sets mined from supplementary tables of open-access papers
Resource: https://rummagene.com/

Genes (48):
GJA1, MLH1, ACSL4, FBLN1, HMOX1, GSTA2, CLU, STAT3, NFE2L2, EMP1, CDKN1A, INS, CCND2, GSTA3, ERCC2, GADD45A, GSTA5, CRYAB, GSTA1, EZH2, NQO1, ADI1, BCL2, EHF, CYP17A1,
CDKN1B, CDH1, BMP7, BRD4, GSTT1, ICAM1, GDF15, CASP9, GSTO1, EGFR, FGF2, CYP1A1, HDAC6, DCAF6, GSTM3, MTAP, HSPA1A, IL6, CDH13, BNIP3, CCND1, BAP1, ERBB2

Gene list: PMC6039466-41598 2018 28739 MOESM1 ESM.docx-3-AKT1 AKT1
Study: PMC6039466
